# abnormal craniofacial morphology

Organism: Mus musculus (genes given as human orthologs)
Source: Harmonizome dataset MPO Gene-Phenotype Associations
Set type: phenotype
Association: gene-phenotype associations from phenotyping studies of knockout mice
Measurement: association by various assays depending on phenotype

any structural anomaly of the face or head affecting appearance (Mammalian Phenotype Ontology, MP_0000428)

Genes (821):
DAAM2, MAPK7, CCM2, HIRA, AKAP13, DST, IGF2BP1, HDAC7, SMARCA4, HSPG2, RIPPLY3, SOX9, HMX1, ITGB1, DNAAF4, MYSM1, TP73, TCOF1, SP8, ADGRA2, FGF10, RARA, KDM4B, ERF, PDGFRA,
FBLN5, CSK, SLC39A13, TBX2, ZNF521, CCND1, MSX1, PSTPIP2, IFNG, EMX2, XRCC2, CISD2, RECQL4, PDGFC, LHX3, DYM, TP53BP2, SKOR2, HAND2, TP53, THRB, ADAMTS6, PAK1IP1, GUSB, CDON,
EBF2, FLG, STAG1, SIM2, ABL1, SMAD7, PPT1, MC1R, OCA2, COL7A1, GLDC, WNT9B, SCUBE1, POU3F3, DNMT3B, MET, LAMA3, XYLT1, TBX15, TSHZ1, RND3, SMG1, CHST11, ADAM10, PNN,
JMJD6, NME7, PRKRA, FREM2, LMNB1, LAMA5, OVOL2, IRF6, ZIC5, SUPV3L1, DLC1, HOXD4, INPPL1, ATXN1L, EHD1, FLNA, LPAR4, NFIB, TUBB2B, CCKAR, IFT88, VPS54, VAX1, MARCHF5, BMP4,
DKK1, MAF, NKX3-2, HOXB1, INPP5E, RPSA, FOXC2, COL18A1, KITLG, DRC1, GRB2, THRA, KLF4, ANO6, DMRT2, LDB1, EIF3C, EGR2, TRIM71, GRHL2, IDUA, GJB2, CYP26B1, SH3BP2, E2F5,
TGFB2, MED12, EFNB1, MBD4, GLI3, ACAN, TGFB1, TULP3, PLXND1, RAX, SPARC, L1CAM, PITX1, FOLR1, KAT6B, GDF11, AXIN1, SFN, PSIP1, CC2D2A, NPC1, ETV5, SALL3, SLC39A2, CLPS,
SOCS7, ZFAND5, CREBBP, RARG, PAPPA2, TYRP1, FGF9, B9D1, WDPCP, ARL6, LAMA2, NOS2, CTSK, VEZF1, NKX2-5, GSK3B, LRP2, CSNK2A1, RFNG, SPRED1, DPCD, HIF1A, SGPL1, TMEM67, SH3PXD2B,
CNGA2, MBTD1, PAX8, CDK2AP1, C10orf120, BMPER, UROS, PTCH1, NKD1, B9D2, TIPARP, SOSTDC1, KIF14, GPC3, MTF2, ASPH, COL11A1, SUMO1, DCTN5, SP3, FCGBP, SUFU, RERE, CLCN7, RAD23B,
INHBA, LPAR1, OTX1, TRAF6, DIAPH1, SIRT6, NDST1, TCIRG1, TBC1D32, MNT, CTNNBIP1, PITX2, ACVRL1, SRC, SLC24A4, GAB1, ACVR2A, ITGB1BP1, PDS5B, NGFR, WNT5A, NCOA3, CHST14, TAPT1, DSCAM,
SNAI2, APC, PRICKLE1, CHD7, MITF, MBOAT7, OTULIN, PGAP1, NKX2-3, PHF20, E2F4, GABRB3, DMRT3, CBS, SKI, NXNL2, LAMB3, B3GNT2, HS2ST1, MYH10, KIF7, PTH, POMK, DLX5, TOM1L2,
LGALS1, RHOBTB3, NECTIN3, FZD2, ATF5, CBX2, SPTAN1, JAK1, ARSB, TBX1, SMAD1, TGIF1, SF3B2, SMO, ZEB1, CSF1R, CACNA1S, COL10A1, ANKRD11, FGFRL1, MAST4, DNAH11, POR, PAPSS2, ZEB2,
BAZ1B, HYDIN, STK36, MYO5A, NSD2, CDO1, SMAD2, PRDM1, SHH, MIDN, ZC3HC1, KLF2, PTPN9, HESX1, ARNT, MAP3K7, FGF16, AP3B1, PKDCC, CHSY1, LASP1, IGF2R, DSPP, MMP2, EVC,
RUNX2, TNFSF11, CSRNP1, FRS2, ENAM, SIX1, CTSA, BLOC1S3, HPS4, FAM20A, EDA, TCTN2, COL2A1, ELP1, ENG, LMNA, ALX1, ITGB8, SOX2, FST, DHCR7, FREM1, RAF1, FOS, SLC26A2,
MIB1, KRT6B, TTC8, MGAT2, PDS5A, CDH5, TRAF3IP2, CHTOP, SETD5, NODAL, SCHIP1, FAM20C, DLG1, DMP1, HHAT, TRPM6, PAX7, COL11A2, IFT122, NPR3, POSTN, CDX1, OR8A1, AMER1, RYK,
TDG, CBFB, CHUK, FBLN1, KRT10, MTHFD1L, MIR140, DLL3, ATR, NOG, NCOA6, SLC8A1, NCSTN, FGF8, FRAS1, CRAMP1, BRAF, AMBN, PSEN1, MECOM, LMX1A, CPAP, CDKN1C, FANCI, KRT2,
SPI1, DUSP6, BNC2, AKR1A1, NFIX, TWSG1, KDF1, GATA3, MEF2C, TCF7L2, MEN1, TRPC2, TCF7L1, HPS6, RASA1, EFNA5, PYGO2, NPRL3, APH1A, OSR2, FEZF1, POLH, BPNT2, ALX4, KLK4,
HMGA2, EXOC3L2, SOX5, AQP3, FOXP2, NRP1, PCSK5, PLCB1, AK7, CSF1, SLC39A1, PAX9, SIX3, NPY2R, SLC25A21, GLG1, CAPN6, ALX3, NXN, VHL, PFAS, LAMC2, NECTIN1, EGFR, HDAC4,
RPS6KA3, GTF2IRD1, MAP3K11, FOXI1, KAT7, SMOC1, FOXF2, GFY, DDR1, AGAP1, MDGA2, NPPC, NFIC, RAI1, FGF18, MIA3, RGMA, SLC32A1, BARX1, WDR19, SUMF1, SMC3, NFE2L2, SHOX2, LTBP3,
PIGA, FIGN, MYCN, FOXA2, SLMAP, ZMPSTE24, FUZ, DCN, RB1, TBX3, VANGL2, IDS, ARID5B, SSBP3, FOXH1, CASK, ST14, PTK7, UBR5, SETD2, CCN2, MTA2, IL4, SMAD5, SRA1,
LRP5, XPNPEP1, SIK3, EDNRA, ERP44, NAGLU, EDAR, CBL, SOX3, KRT16, SLC35D1, CCN3, GDF6, MRTFB, HRAS, DLX1, LUZP1, EDARADD, NRP2, SLC4A4, MED31, LGR5, KIF27, PAX3, GLCE,
KCNJ2, PTPN11, NAPA, HSD17B7, SPRY4, NEK1, COL27A1, BDNF, NABP2, TNF, RPGRIP1L, NPR2, CELSR1, PBX1, DYNC2H1, LHX8, LATS2, RSPO2, NSUN2, SLC20A2, HOXD1, COL1A1, OTX2, AKAP6, SOX11,
MARCKS, MN1, CITED2, CLCN5, SUCO, MAFB, CREB3L2, NOTCH1, SHROOM3, SOS1, ALDH1A2, CYP51A1, ASXL1, LMO4, ANKH, TCF15, GAD1, SGSH, VCL, HAND1, KIFAP3, DNM2, TFPI, DDR2, POMGNT1,
MSI1, PHEX, SC5D, FANCA, FKRP, HHEX, EFNB2, SPEF2, ANXA1, GAS1, FIG4, CCDC39, DSC1, ASCL1, PHC1, KAT6A, ATMIN, HOXD3, HLA-DOA, HDAC8, BRD2, ROBO1, HOXA5, LRRK1, DPH1,
CFTR, LLGL1, TNFRSF11A, CRK, IFT25, LRIG3, NELL1, DLX6, HES1, HIC1, AGPAT2, GCM2, RARB, CNBP, PTHLH, EDNRB, PRDM16, IL10, JAG2, DHRS3, ACD, HAT1, FOXP3, PLAU, HOXB8,
FGF6, EVC2, SDCCAG8, SPRY2, OPA1, TRIP11, POU3F4, LEF1, LZTR1, CYCS, ACHE, RYR1, EIF4H, BBS4, MECP2, DNAI1, SLC24A5, CCL13, MEGF8, SALL4, GNAS, OPA3, FOXG1, BHD, IHH,
RPL38, LRP4, FGFR2, GSC, GJA1, UBE3B, ALDH1A3, PRRX1, LTBP1, AXIN2, MIGA2, ECE1, TTN, CDK5RAP2, BBS1, TGFB3, NF2, GPR161, PAX6, CASP3, SEC23B, BMP1, SLX4, MMP16, EDN1,
ITGA4, HOXC13, HPS1, ANTXR1, GALNT3, SLC4A2, HPS5, IL12B, FBN1, FGFR1, GTF2I, GSX1, HAPLN1, KRT4, HTT, WNT9A, LARGE1, RIPK4, NME5, TTC21B, FOXE1, MARVELD2, KIT, TMEM107, ANP32B,
TBX18, PDPK1, IFT80, SHARPIN, GLI2, FOXO1, KAT14, MMP14, MSX2, HYAL2, ITGAV, PTH1R, NFIA, INSM1, GSX2, LYST, BRD4, EYA4, BMP5, LMX1B, ALKBH1, CTNNB1, FBXO11, AP2B1, CTSV,
WNT1, TWIST2, KIF3A, CEP290, AKAP9, DISP1, TRPS1, PCGF2, LRP6, FEZF2, SATB2, PKD1, GNAQ, PAX1, ADAMTS2, ITGB4, HOXA1, ALPL, CKAP5, TP63, PEX2, EYA1, PC, G3BP1, SLC27A4,
ATF4, CECR2, HOXA2, ABI1, TACC3, OSTM1, CENPA, POU1F1, RAD17, STK11, ULK4, VDR, NPY1R, FAT1, NIPBL, IFT172, TBX10, VEGFA, CDKN1A, BMP7, PCSK6, KDM6A, FLVCR1, FES, MMP20,
FOXC1, FGFR3, BCL2, ZNF423, GSK3A, ITGA11, DNASE1L2, TNFRSF11B, MEOX2, FOXI3, HOXA3, PSAT1, ZIC3, LRIG1, PEX11B, AMELY, NPHP3, BCL11B, CPLANE1, IL1R1, ISL1, IFT27, H2BC11, CASP9, ABCA12,
YBX1, DNAH5, ARID3B, CHL1, SPTBN1, ZMIZ1, KCNH2, HOXB2, SLC39A4, TBX22, SP6, REV3L, TWIST1, ITGA6, IFT57, PRKG2, KRIT1, ROR2, MKS1, MKKS, UHRF1, TFAP2A, KRT5, BBX, RPL27A,
CDKN1B, SIRT1, IFT140, HECTD1, CHRD, DNM3OS, TCF4, KIAA0586, GBX2, SMPD3, GNA11, TBXT, DSG3, JAM3, KMT2A, RDH10, RXRA, COX6A1, CRKL, DLX2, APAF1

Link: http://www.informatics.jax.org/searches/Phat.cgi?id=MP:0000428
